Set: PUROMYCIN
Species: Homo sapiens
Database: Harmonizome dataset DGIdb Drug Targets 2026
Description: An aminonucleoside antibiotic, derived from the Streptomyces alboniger bacterium, that causes premature chain termination during translation taking place in the ribosome. (Chemical Entities of Biological Interest Ontology, CHEBI_17939)
Link: https://dgidb.org/results?searchType=drug&searchTerms=PUROMYCIN
Set type: drug
Association: protein-drug associations by data aggregation and curation
Measurement: association by data aggregation

Genes (9):
NPEPPS, CD34, AGTR2, HSPA4, TAC1, FCGR3B, PTH, FCGR3A, TP53
